NK CD56bright, lung
Homo sapiens, Human Reference Atlas ASCT+B tables

Located in: immune system of respiratory tract
Organ: lung

Gene markers (8):
PTPRC, CORO1A, IL7R, XCL1, CD53, SPTSSB, XCL2, NCAM1

Protein markers (2):
- NCAM1 (neural cell adhesion molecule 1)
- PTPRC (protein tyrosine phosphatase receptor type C)
